Disease: spondyloepiphyseal dysplasia congenita
Species: Rattus norvegicus
Database: Rat Genome Database disease ontology annotations
Description: A spondyloepiphyseal dysplasia characterized by disproportionate short stature (short trunk), abnormal epiphyses, and flattened vertebral bodies that has material basis in heterozygous mutation in the COL2A1 gene on chromosome 12q13.11.
Identifier: DOID:14789
Synonyms: SEDC; SED congenita; SED, congenital type; Spondyloepiphyseal dysplasia, congenital type; SPONDYLOEPIPHYSEAL DYSPLASIA TARDA, X-LINKED; SEDT
Parent terms: is a autosomal dominant disease; is a spondyloepiphyseal dysplasia
Evidence codes: ISO sequence orthology; ISS sequence or structural similarity

Genes annotated directly (2):
- Col2a1 (collagen type II alpha 1 chain): ISO from CTD; ISO from OMIM; ISO from ClinVar PMID:10612821; 4 more
- Hapln1 (hyaluronan and proteoglycan link protein 1): ISS from MouseDO
